cfa-miR-23a
Canis lupus familiaris, miRDB v6.0

Method: targets predicted by MirTarget, scored from 50 to 100; a score above 80 is most likely real

Predicted targets, score 80 to 90 (148):
FNBP1L, FGF12, SPTLC1, ZNF319, RAD17, MARCKSL1, ANKHD1, RGS8, STEAP2, RNF144B, GRM5, PRDM1, BTBD8, FGF14, PLPBP, TMED5, ZMYM2, GRPEL2, SERINC5, SATB2, CASP7, C32H4orf54, SEC23IP, C37H2orf69, CARF,
GABRG1, PEX11A, PPM1K, MFHAS1, RAD21, SNRPC, ZBTB18, ERBB4, PTGS1, CAV2, SNAP29, PNRC1, PFDN6, H3-3B, GCNT1, TNRC6C, ATRN, ATG12, RALYL, UBXN2A, MAP3K2, FAS, ZNF469, ORMDL1, SSH2,
CLEC19A, B4GAT1, CA2, ZC3H13, SPSB4, DZIP1L, UBE2D1, UTY, SHROOM2, GLRX, IFTAP, MFN1, HOXB5, CRTC2, CHST7, DHX15, MIA2, CCDC170, PCDH18, ILDR2, EOMES, PIP4K2B, CAMTA1, ADGRL2, TRAPPC6B,
TRIL, ROBO2, CCNL2, MAGOHB, ANKMY2, PKIA, TRIM63, SLC12A1, BTAF1, CUL3, NLGN4X, HSPA9, SPATA18, TECRL, CBLB, ZCCHC9, PDPK1, AK5, GNG10, LPAR1, TMEM263, CPEB2, MAP3K1, PPP1R12A, STT3B,
INTU, TENT4B, MAPK1IP1L, ANKRD50, SUN3, ZBTB43, RGS22, MEF2C, ANO4, EIF3A, CAPRIN1, BLTP1, PRTG, VKORC1L1, CDRT4, YARS2, IL6R, NRXN1, OCIAD1, TMEM38B, RASEF, TFPI2, NCOA1, SLC16A6, TPC3,
SLC35A5, TMEM154, TOX, SPOPL, ZBTB16, ABCD2, CBLN1, JARID2, TMEM245, ATP6V1D, CCDC172, SLC38A1, FMR1, COX16, NAALADL2, PGRMC2, SDHD, GLCE, NGLY1, PFKFB2, NAA16, TMEM135, TBC1D23

Predicted targets, score 90 to 100 (109):
- ABCC11 (ATP binding cassette subfamily C member 11)
- ABHD18 (abhydrolase domain containing 18)
- AGAP1 (ArfGAP with GTPase domain, ankyrin repeat and PH domain 1)
- ALDH1A2 (aldehyde dehydrogenase 1 family member A2)
- ARHGAP20 (Rho GTPase activating protein 20)
- ATP11C (ATPase phospholipid transporting 11C)
- AUH (AU RNA binding methylglutaconyl-CoA hydratase)
- AUTS2 (activator of transcription and developmental regulator AUTS2)
- B3GALT2 (beta-1,3-galactosyltransferase 2)
- BEND6 (BEN domain containing 6)
- BLCAP (BLCAP apoptosis inducing factor)
- BMP2K (BMP2 inducible kinase)
- C35H6orf62 (chromosome 35 C6orf62 homolog)
- CALCRL (calcitonin receptor like receptor)
- CCNH (cyclin H)
- CCNT2 (cyclin T2)
- CDC40 (cell division cycle 40)
- CHST10 (carbohydrate sulfotransferase 10)
- CHUK (component of inhibitor of nuclear factor kappa B kinase complex)
- CLDN12 (claudin 12)
- CLEC7A (C-type lectin domain containing 7A)
- CNN2 (calponin 2)
- CNR1 (cannabinoid receptor 1)
- COX11 (cytochrome c oxidase copper chaperone COX11)
- CRLF3 (cytokine receptor like factor 3)
- CSNK1G3 (casein kinase 1 gamma 3)
- CTCF (CCCTC-binding factor)
- DNAJC6 (DnaJ heat shock protein family (Hsp40) member C6)
- ELF2 (E74 like ETS transcription factor 2)
- ELF5 (E74 like ETS transcription factor 5)
- ENTPD5 (ectonucleoside triphosphate diphosphohydrolase 5 (inactive))
- FAM234B (family with sequence similarity 234 member B)
- FBXO5 (F-box protein 5)
- FGD4 (FYVE, RhoGEF and PH domain containing 4)
- FNIP2 (folliculin interacting protein 2)
- FRA10AC1 (FRA10A associated CGG repeat 1)
- GAP43 (growth associated protein 43)
- GPR180 (G protein-coupled receptor 180)
- HMGB2 (high mobility group box 2)
- INTS6 (integrator complex subunit 6)
- KATNAL1 (katanin catalytic subunit A1 like 1)
- KCNQ5 (potassium voltage-gated channel subfamily Q member 5)
- KDM6A (lysine demethylase 6A)
- KLF3 (KLF transcription factor 3)
- KLHDC1 (kelch domain containing 1)
- KLHL28 (kelch like family member 28)
- KPNA4 (karyopherin subunit alpha 4)
- LOC100682968 (zinc finger protein 420)
- LPP (LIM domain containing preferred translocation partner in lipoma)
- LRPPRC (leucine rich pentatricopeptide repeat containing)
- MAB21L2 (mab-21 like 2)
- MCFD2 (multiple coagulation factor deficiency 2, ER cargo receptor complex subunit)
- MIGA1 (mitoguardin 1)
- MRC1 (mannose receptor C-type 1)
- MTF1 (metal regulatory transcription factor 1)
- MTFMT (mitochondrial methionyl-tRNA formyltransferase)
- MYCT1 (MYC target 1)
- NAP1L5 (nucleosome assembly protein 1 like 5)
- NEK6 (NIMA related kinase 6)
- NEK7 (NIMA related kinase 7)
- NOL4 (nucleolar protein 4)
- NUAK2 (NUAK family kinase 2)
- NUFIP2 (nuclear FMR1 interacting protein 2)
- OSBPL8 (oxysterol binding protein like 8)
- PCMTD2 (protein-L-isoaspartate (D-aspartate) O-methyltransferase domain containing 2)
- PDE4B (phosphodiesterase 4B)
- PDE7A (phosphodiesterase 7A)
- PDIA6 (protein disulfide isomerase family A member 6)
- PKP4 (plakophilin 4)
- PPM1D (protein phosphatase, Mg2+/Mn2+ dependent 1D)
- PPP4R4 (protein phosphatase 4 regulatory subunit 4)
- REPS2 (RALBP1 associated Eps domain containing 2)
- RPRD2 (regulation of nuclear pre-mRNA domain containing 2)
- RRAS2 (RAS related 2)
- RUFY2 (RUN and FYVE domain containing 2)
- SAMD8 (sterile alpha motif domain containing 8)
- SCAI (suppressor of cancer cell invasion)
- SEC23A (SEC23 homolog A, COPII coat complex component)
- SEC24A (SEC24 homolog A, COPII coat complex component)
- SEMA6D (semaphorin 6D)
- SESN3 (sestrin 3)
- SFT2D1 (SFT2 domain containing 1)
- SLC35D2 (solute carrier family 35 member D2)
- SLC6A14 (solute carrier family 6 member 14)
- SNX5 (sorting nexin 5)
- SOCS6 (suppressor of cytokine signaling 6)
- SOWAHC (sosondowah ankyrin repeat domain family member C)
- STARD3NL (STARD3 N-terminal like)
- STAT5B (signal transducer and activator of transcription 5B)
- STK4 (serine/threonine kinase 4)
- STX12 (syntaxin 12)
- SWT1 (SWT1 RNA endoribonuclease homolog)
- TAB3 (TGF-beta activated kinase 1 (MAP3K7) binding protein 3)
- TJP1 (tight junction protein 1)
- TM9SF3 (transmembrane 9 superfamily member 3)
- TMEM131L (transmembrane 131 like)
- TMEM150C (transmembrane protein 150C)
- TMPO (thymopoietin)
- TNFAIP6 (TNF alpha induced protein 6)
- TOP1 (DNA topoisomerase I)
- TUBGCP5 (tubulin gamma complex component 5)
- UBA6 (ubiquitin like modifier activating enzyme 6)
- UBE2R2 (ubiquitin conjugating enzyme E2 R2)
- VCAN (versican)
- VGLL3 (vestigial like family member 3)
- WBP2 (WW domain binding protein 2)
- WBP4 (WW domain binding protein 4)
- ZNF287 (zinc finger protein 287)
- ZNF782 (zinc finger protein 782)

Transcript models since retired from RefSeq, score 80 or more (462):
XM_003432014, XM_003435468, XM_003435469, XM_003639531, XM_005615517, XM_005615822, XM_005615843, XM_005617094, XM_005617209, XM_005617247, XM_005617401, XM_005617402, XM_005618124, XM_005618143, XM_005618223, XM_005618245, XM_005618246, XM_005618655, XM_005618657, XM_005619075, XM_005619467, XM_005619532, XM_005619549, XM_005619755, XM_005619807,
XM_005620083, XM_005620084, XM_005620819, XM_005621399, XM_005621401, XM_005621402, XM_005621403, XM_005621404, XM_005621901, XM_005622029, XM_005622307, XM_005622377, XM_005622378, XM_005622437, XM_005622810, XM_005622916, XM_005623203, XM_005623360, XM_005623386, XM_005623648, XM_005623650, XM_005623651, XM_005623742, XM_005624050, XM_005624306,
XM_005624463, XM_005624833, XM_005625008, XM_005625009, XM_005625010, XM_005625011, XM_005625012, XM_005625014, XM_005625132, XM_005625347, XM_005626094, XM_005626103, XM_005626452, XM_005626454, XM_005626455, XM_005626456, XM_005626457, XM_005626458, XM_005626459, XM_005626636, XM_005626638, XM_005626639, XM_005626917, XM_005627034, XM_005627035,
XM_005627037, XM_005627039, XM_005627424, XM_005627425, XM_005627499, XM_005627673, XM_005627674, XM_005628348, XM_005629168, XM_005629169, XM_005629173, XM_005629384, XM_005629406, XM_005630075, XM_005630076, XM_005630077, XM_005630200, XM_005631106, XM_005631120, XM_005631715, XM_005631782, XM_005631784, XM_005631785, XM_005631787, XM_005631964,
XM_005632004, XM_005632281, XM_005632282, XM_005633380, XM_005633820, XM_005634339, XM_005634340, XM_005634515, XM_005634574, XM_005634649, XM_005634752, XM_005634847, XM_005634958, XM_005635330, XM_005635331, XM_005635488, XM_005635492, XM_005635494, XM_005635495, XM_005635613, XM_005635615, XM_005635616, XM_005635617, XM_005635909, XM_005635912,
XM_005635913, XM_005636119, XM_005636120, XM_005636994, XM_005637155, XM_005637546, XM_005637547, XM_005637548, XM_005637654, XM_005637655, XM_005637656, XM_005638006, XM_005638007, XM_005638027, XM_005638028, XM_005638058, XM_005638060, XM_005638062, XM_005638156, XM_005638159, XM_005638382, XM_005638474, XM_005638494, XM_005638541, XM_005638758,
XM_005638944, XM_005638945, XM_005639166, XM_005639439, XM_005639441, XM_005639818, XM_005639819, XM_005639820, XM_005639821, XM_005639934, XM_005639937, XM_005639938, XM_005640199, XM_005640827, XM_005641004, XM_005641005, XM_005641006, XM_005641007, XM_005641008, XM_005641551, XM_005641552, XM_005641559, XM_005641777, XM_005641885, XM_014106331,
XM_014106384, XM_014106498, XM_014106525, XM_014106710, XM_014106711, XM_014106750, XM_014106778, XM_014106779, XM_014106780, XM_014106781, XM_014106782, XM_014106783, XM_014106785, XM_014106786, XM_014106787, XM_014106789, XM_014106790, XM_014106808, XM_014106809, XM_014106817, XM_014106853, XM_014106900, XM_014106905, XM_014106906, XM_014106907,
XM_014106908, XM_014106909, XM_014106980, XM_014107155, XM_014107329, XM_014107403, XM_014107557, XM_014107558, XM_014107660, XM_014107953, XM_014107954, XM_014107955, XM_014107959, XM_014108288, XM_014108580, XM_014108778, XM_014108789, XM_014109010, XM_014109092, XM_014109183, XM_014109282, XM_014109288, XM_014109378, XM_014109514, XM_014109733,
XM_014109734, XM_014109735, XM_014109736, XM_014109816, XM_014109953, XM_014109955, XM_014110038, XM_014110204, XM_014110344, XM_014110369, XM_014110433, XM_014110568, XM_014110631, XM_014110766, XM_014110767, XM_014110768, XM_014110769, XM_014110770, XM_014110861, XM_014110862, XM_014111094, XM_014111095, XM_014111096, XM_014111097, XM_014111098,
XM_014111107, XM_014111109, XM_014111320, XM_014111321, XM_014111322, XM_014111323, XM_014111324, XM_014111703, XM_014111720, XM_014111721, XM_014111722, XM_014111761, XM_014111762, XM_014111763, XM_014111764, XM_014111787, XM_014111788, XM_014112234, XM_014112238, XM_014112239, XM_014112248, XM_014112288, XM_014112289, XM_014112600, XM_014112601,
XM_014112602, XM_014112603, XM_014112604, XM_014112605, XM_014112606, XM_014112608, XM_014112775, XM_014112791, XM_014112795, XM_014112796, XM_014112798, XM_014112848, XM_014112849, XM_014112915, XM_014113203, XM_014113229, XM_014113373, XM_014113409, XM_014113430, XM_014113704, XM_014113707, XM_014113785, XM_014114393, XM_014114394, XM_014114395,
XM_014114396, XM_014114397, XM_014114398, XM_014114399, XM_014114400, XM_014114401, XM_014114402, XM_014114403, XM_014114405, XM_014114406, XM_014114407, XM_014114415, XM_014114416, XM_014114535, XM_014114536, XM_014114596, XM_014114806, XM_014114842, XM_014115121, XM_014115217, XM_014115218, XM_014115219, XM_014115220, XM_014115221, XM_014115222,
XM_014115223, XM_014115409, XM_014115478, XM_014115504, XM_014115665, XM_014115864, XM_014115866, XM_014115888, XM_014115889, XM_014115890, XM_014115892, XM_014115895, XM_014116051, XM_014116053, XM_014116054, XM_014116055, XM_014116056, XM_014116057, XM_014116058, XM_014116110, XM_014116127, XM_014116128, XM_014116129, XM_014116169, XM_014116170,
XM_014116271, XM_014116432, XM_014116559, XM_014116665, XM_014116944, XM_014117068, XM_014117086, XM_014117117, XM_014117165, XM_014117435, XM_014117509, XM_014117512, XM_014117517, XM_014117522, XM_014117523, XM_014117524, XM_014117525, XM_014117769, XM_014117770, XM_014117771, XM_014117901, XM_014117919, XM_014118027, XM_014118028, XM_014118109,
XM_014118234, XM_014118837, XM_014118843, XM_014118899, XM_014118908, XM_014119426, XM_014119502, XM_014119572, XM_014119573, XM_014119576, XM_014119612, XM_014119628, XM_014119630, XM_014119631, XM_014119796, XM_014120343, XM_014120496, XM_014121337, XM_014121401, XM_014121402, XM_014121403, XM_014121404, XM_014121405, XM_014121432, XM_014121546,
XM_014122108, XM_014122143, XM_014122410, XM_014122433, XM_014122443, XM_014122454, XM_014122467, XM_014122728, XM_014122736, XM_014122746, XM_014122747, XM_014122762, XM_531700, XM_532002, XM_532236, XM_532891, XM_534109, XM_534241, XM_534599, XM_535270, XM_535503, XM_535606, XM_537442, XM_538165, XM_538668,
XM_539054, XM_540457, XM_541828, XM_542300, XM_542656, XM_542756, XM_543050, XM_543456, XM_543764, XM_544134, XM_544163, XM_544407, XM_545210, XM_545359, XM_547086, XM_547338, XM_547436, XM_547497, XM_548376, XM_548883, XM_843419, XM_843457, XM_843876, XM_844339, XM_844823,
XM_845605, XM_848173, XM_848323, XM_848686, XM_850778, XM_850887, XM_850902, XM_853866, XM_856735, XM_857973, XM_859339, XM_859534
